Organism: Sus scrofa
Source: Gene Ontology annotations
Aspect: biological process
Further genes annotated only to more specific terms: 374
Evidence codes: IBA biological aspect of ancestor; IEA electronic annotation

Genes annotated directly (1):
- LTBP2 (latent transforming growth factor beta binding protein 2): involved in, IBA

Genes annotated directly: involved in, IEA (7):
- B4GALT7 (beta-1,4-galactosyltransferase 7)
- BAX (BCL2 associated X, apoptosis regulator)
- COL5A1 (collagen type V alpha 1 chain)
- RAD51C (RAD51 paralog C)
- RFFL (ring finger and FYVE like domain containing E3 ubiquitin protein ligase)
- THSD4 (thrombospondin type 1 domain containing 4)
- XRCC2 (X-ray repair cross complementing 2)

GO term: supramolecular fiber organization
A process that is carried out at the cellular level which results in the assembly, arrangement of constituent parts, or disassembly of a supramolecular fiber, a polymer consisting of an indefinite number of protein or protein complex subunits that have polymerised to form a fiber-shaped structure.
Identifier: GO:0097435
Parent terms: is a cellular component organization
Child terms with annotated genes: actin filament organization (184); microtubule depolymerization (14); myofibril assembly (42); cytoplasmic microtubule organization (42); intermediate filament organization (72); microtubule polymerization (25); elastic fiber assembly (6); microfibril assembly (1); fibronectin fibril organization (2); amyloid fibril formation (10)
